microRNA set: GGCUCAG
Species: Sus scrofa
Database: miEAA, miRBase Seed family mature

microRNAs (1):
- ssc-miR-24-3p
